# cytokine activity

Organism: Homo sapiens
Source: miEAA, miRPathDB GO Molecular function mature

microRNAs (8):
hsa-miR-146a-5p, hsa-miR-199a-5p, hsa-miR-203a-3p, hsa-miR-223-3p, hsa-miR-335-5p, hsa-miR-34a-5p, hsa-miR-451a, hsa-miR-4798-5p
